Glomerular Filtration Rate
Homo sapiens, Harmonizome dataset dbGAP Gene-Trait Associations

measurement of the flow rate of filtered fluid through the kidney, calculated either by comparative measurements of substances in the blood and urine, or estimated from a blood test (Experimental Factor Ontology, EFO_0005208)

Set type: trait
Association: gene-trait associations curated from genetic association studies
Measurement: genetic association by data aggregation from genome-wide association and other genetic association studies

Genes (45):
FUT9, FMNL2, NPAS3, DCC, SYT14, KDM5C, ZMYM4, SNX31, IL17F, ASAP1, SGIP1, FHIT, CFAP58, NAALADL2, PTPRD, DLGAP5, CRAT, ZNRF3, PKN2, SLC4A4, MARCHF1, ZP3RP, LGR5, ANK3, SGCZ,
KCNH1, MROH3P, CD96, ADAM10, ZNF385D, CHRM3, PCNT, DNAH7, CELF2, SLC14A2, TRIM4, CXCL13, FAM107B, NTNG1, NTRK2, PRKCH, TENM4, SESN1, RNF220, KIF21B
